Tnfaip6
Mus musculus, miEAA, miRTarBase mature

microRNAs (9):
- mmu-miR-1195
- mmu-miR-1199-5p
- mmu-miR-3065-5p
- mmu-miR-3082-5p
- mmu-miR-3089-5p
- mmu-miR-466l-3p
- mmu-miR-665-3p
- mmu-miR-690
- mmu-miR-804
